# Constitutional Mismatch Repair Deficiency Syndrome

Organism: Homo sapiens
Source: DisGeNET, curated associations
Class: Disease or Syndrome

Associated genes (4):
- PMS2 (PMS1 homolog 2, mismatch repair system component): score 0.56; CLINGEN, GENOMICS_ENGLAND; 11 papers
- MSH6 (mutS homolog 6): score 0.34; CLINGEN; 12 papers
- MLH1 (mutL homolog 1): score 0.34; CLINGEN; 12 papers
- MSH2 (mutS homolog 2): score 0.30; CLINGEN; 10 papers

UMLS: C4321324
